# Goblet cells, Skin

Organism: Xenopus laevis
Source: singleCellBase
Tissue: Skin

Markers, PMID 31097661 (2):
- itln1.L (intelectin 1 L homeolog)
- gjb1.L (gap junction protein beta 1 L homeolog)

Papers: Identification of a regeneration-organizing cell in the Xenopus tail
